Ketosis
Homo sapiens, Human Phenotype Ontology gene annotations

Presence of elevated levels of ketone bodies in the body.

Identifier: HP:0001946
Synonyms: High levels of ketone bodies; Hyperketosis
Parent terms: is a Abnormality of metabolism/homeostasis
Child terms with annotated genes: Ketoacidosis (42); Hyperketonemia (6)

Genes with this phenotype in their diseases (29):
- FBP1 (fructose-bisphosphatase 1): fructose-1,6-bisphosphatase deficiency (OMIM:229700); Fructose-1,6-bisphosphatase deficiency (ORPHA:348, occasional)
- KDM6B (lysine demethylase 6B): neurodevelopmental disorder with coarse facies and mild distal skeletal abnormalities (OMIM:618505, 1/1)
- LRPPRC (leucine rich pentatricopeptide repeat containing): congenital lactic acidosis, Saguenay-Lac-Saint-Jean type (OMIM:220111, 1/10)
- PHKA2 (phosphorylase kinase regulatory subunit alpha 2): Glycogen storage disease due to liver phosphorylase kinase deficiency (ORPHA:264580, frequent); glycogen storage disease IXa1 (OMIM:306000, 5/11)
- ABHD5 (abhydrolase domain containing 5, lysophosphatidic acid acyltransferase): Neutral lipid storage disease with ichthyosis (ORPHA:98907)
- RRM2B (ribonucleotide reductase regulatory TP53 inducible subunit M2B): Autosomal dominant progressive external ophthalmoplegia (ORPHA:254892, very rare)
- POLR3K (RNA polymerase III subunit K): leukodystrophy, hypomyelinating, 21 (OMIM:619310, 1/2)
- MMAA (metabolism of cobalamin associated A): methylmalonic aciduria, cblA type (OMIM:251100)
- SLC5A2 (solute carrier family 5 member 2): Familial renal glucosuria (ORPHA:69076, occasional)
- GHSR (growth hormone secretagogue receptor): Short stature due to GHSR deficiency (ORPHA:314811, very frequent)
- BCKDHA (branched chain keto acid dehydrogenase E1 subunit alpha): maple syrup urine disease type 1A (OMIM:248600)
- TWNK (twinkle mtDNA helicase): Autosomal dominant progressive external ophthalmoplegia (ORPHA:254892, very rare)
- MDGA2 (MAM domain containing glycosylphosphatidylinositol anchor 2): developmental and epileptic encephalopathy 122 (OMIM:621608, 1/1)
- POLG2 (DNA polymerase gamma 2, accessory subunit): Autosomal dominant progressive external ophthalmoplegia (ORPHA:254892, very rare)
- PPP1R15B (protein phosphatase 1 regulatory subunit 15B): Primary microcephaly-mild intellectual disability-young-onset diabetes syndrome (ORPHA:391408, occasional)
- PHKG2 (phosphorylase kinase catalytic subunit gamma 2): Glycogen storage disease due to liver phosphorylase kinase deficiency (ORPHA:264580, frequent); glycogen storage disease IXc (OMIM:613027)
- FDXR (ferredoxin reductase): multiple mitochondrial dysfunctions syndrome 9B (OMIM:620887, 1/1)
- SLC37A4 (solute carrier family 37 member 4): glycogen storage disease Ib (OMIM:232240)
- POLG (DNA polymerase gamma, catalytic subunit): Autosomal dominant progressive external ophthalmoplegia (ORPHA:254892, very rare)
- LYRM4 (LYR motif containing 4): combined oxidative phosphorylation deficiency 19 (OMIM:615595, 1/2)
- MLYCD (malonyl-CoA decarboxylase): malonic aciduria (OMIM:248360); Malonic aciduria (ORPHA:943, occasional)
- KARS1 (lysyl-tRNA synthetase 1): leukoencephalopathy, progressive, infantile-onset, with or without deafness (OMIM:619147, 1/1)
- GCDH (glutaryl-CoA dehydrogenase): glutaryl-CoA dehydrogenase deficiency (OMIM:231670)
- MMAB (metabolism of cobalamin associated B): methylmalonic aciduria, cblB type (OMIM:251110)
- PYGL (glycogen phosphorylase L): Glycogen storage disease due to liver glycogen phosphorylase deficiency (ORPHA:369, frequent)
- SLC25A4 (solute carrier family 25 member 4): Autosomal dominant progressive external ophthalmoplegia (ORPHA:254892, very rare)
- GYS2 (glycogen synthase 2): glycogen storage disorder due to hepatic glycogen synthase deficiency (OMIM:240600); Glycogen storage disease due to hepatic glycogen synthase deficiency (ORPHA:2089, frequent)
- ACADM (acyl-CoA dehydrogenase medium chain): Medium chain acyl-CoA dehydrogenase deficiency (ORPHA:42, occasional)
- TRMT10A (tRNA methyltransferase 10A): Primary microcephaly-mild intellectual disability-young-onset diabetes syndrome (ORPHA:391408, occasional)

Genes in whose patients this phenotype was looked for and not seen (1):
- SLC22A5 (solute carrier family 22 member 5): systemic primary carnitine deficiency disease (OMIM:212140, 0/5)

Further genes annotated to more specific terms (43):
- ABCC8 (ATP binding cassette subfamily C member 8)
- ACAT1 (acetyl-CoA acetyltransferase 1)
- ACSF3 (acyl-CoA synthetase family member 3)
- APPL1 (adaptor protein, phosphotyrosine interacting with PH domain and leucine zipper 1)
- ATP5F1D (ATP synthase F1 subunit delta)
- BLK (BLK proto-oncogene, Src family tyrosine kinase)
- BTD (biotinidase)
- CA5A (carbonic anhydrase 5A)
- CEL (carboxyl ester lipase)
- CIDEC (cell death inducing DFFA like effector c)
- CLCNKB (chloride voltage-gated channel Kb)
- COX6B1 (cytochrome c oxidase subunit 6B1)
- CYC1 (cytochrome c1)
- DBT (dihydrolipoamide branched chain transacylase E2)
- DLD (dihydrolipoamide dehydrogenase)
- EIF2AK3 (eukaryotic translation initiation factor 2 alpha kinase 3)
- FXN (frataxin)
- GCK (glucokinase)
- GK (glycerol kinase)
- HNF1A (HNF1 homeobox A)
- HNF4A (hepatocyte nuclear factor 4 alpha)
- HYMAI (hydatidiform mole associated and imprinted)
- IARS2 (isoleucyl-tRNA synthetase 2, mitochondrial)
- IL6 (interleukin 6)
- INS (insulin)
- INSR (insulin receptor)
- IVD (isovaleryl-CoA dehydrogenase)
- KCNJ11 (potassium inwardly rectifying channel subfamily J member 11)
- KLF11 (KLF transcription factor 11)
- MCCC2 (methylcrotonyl-CoA carboxylase subunit 2)
- MMADHC (metabolism of cobalamin associated D)
- MMUT (methylmalonyl-CoA mutase)
- MRPL3 (mitochondrial ribosomal protein L3)
- NEUROD1 (neuronal differentiation 1)
- OXCT1 (3-oxoacid CoA-transferase 1)
- PAX4 (paired box 4)
- PDX1 (pancreatic and duodenal homeobox 1)
- PLAGL1 (PLAG1 like zinc finger 1)
- SHOX (SHOX homeobox)
- SLC12A3 (solute carrier family 12 member 3)
- SLC16A1 (solute carrier family 16 member 1)
- SUGCT (succinyl-CoA:glutarate-CoA transferase)
- ZFP57 (ZFP57 zinc finger protein)
